positive regulation of autophagy (GO:0010508)
Rattus norvegicus, miEAA, GO Annotations indirect mature

microRNAs (8):
rno-miR-212-3p, rno-miR-141-3p, rno-miR-433-3p, rno-miR-145-5p, rno-miR-132-3p, rno-miR-30a-5p, rno-miR-19b-3p, rno-miR-206-3p
